Phenotype: Elevated circulating reverse T3 concentration
Species: Homo sapiens
Database: Human Phenotype Ontology gene annotations
Description: Concentration of reverse T3 (3,3',5'-triiodothyronine or rT3) in the blood circulation is above the upper limit of normal.
Identifier: HP:0034288
Synonyms: Elevated circulating reverse triiodothyronine concentration; Elevated rT3
Parent terms: is a Abnormal circulating reverse T3 concentration

Genes with this phenotype in their diseases (3):
- THRB (thyroid hormone receptor beta): Resistance to thyroid hormone due to a mutation in thyroid hormone receptor beta (ORPHA:566243, frequent)
- DIO1 (iodothyronine deiodinase 1): thyroid hormone metabolism, abnormal, 2 (OMIM:619855, 8/8)
- TRU-TCA1-1 (tRNA-SeC (anticodon TCA) 1-1): thyroid hormone metabolism, abnormal, 3 (OMIM:620198, 2/2)
